Organism: Homo sapiens
Source: Harmonizome dataset PFOCR Pathway Figure Associations 2024
Set type: pathway
Association: protein-pathway associations extracted from figures in published literature
Measurement: association by literature curation

Genes (10):
- HLA-C (major histocompatibility complex, class I, C)
- EZH2 (enhancer of zeste 2 polycomb repressive complex 2 subunit)
- TAP2 (transporter 2, ATP binding cassette subfamily B member)
- ERAP2 (endoplasmic reticulum aminopeptidase 2)
- HLA-B (major histocompatibility complex, class I, B)
- CALR (calreticulin)
- ERAP1 (endoplasmic reticulum aminopeptidase 1)
- TRIM71 (tripartite motif containing 71)
- HLA-A (major histocompatibility complex, class I, A)
- TAP1 (transporter 1, ATP binding cassette subfamily B member)

Gene set: PMC10520974__F4
Regulatory mechanisms of lncRNAs in cancer cell antigen presentation (Pathway Figure Optical Character Recognition, )
Study: PMC10520974
Link: https://pfocr.wikipathways.org/figures/PMC10520974__F4.html
